Relations of Homo sapiens CBR1 in curated interaction databases, through Pathway Commons

CBR1 interacts with AAR2 (BioGRID) [PMID 28515276]; AGPAT1 (BioGRID) [PMID 33961781]; AGTR1 (IntAct/BioGRID) [PMID 28298427]; APBA3 (IntAct/BioGRID) [PMID 26496610]; ATG101 (IntAct/BioGRID) [PMID 20562859]; B3GNT2 (BioGRID) [PMID 33961781]; BAP1 (BioGRID) [PMID 35446349]; BIRC3 (BioGRID) [PMID 30948266]; BRCA1 (BioGRID) [PMID 34591612]; BRD4 (BioGRID) [PMID 32416067]; C18orf21 (BioGRID) [PMID 33961781]; C1orf35 (BioGRID) [PMID 33961781]; CBL (BioGRID) [PMID 36470425]; CBR3 (IntAct/BioGRID) [PMID 26496610, 28514442, 33961781]; CCR1 (BioGRID) [PMID 33961781]; CDK7 (BioGRID) [PMID 36042349]; CDKL3 (IntAct/BioGRID) [PMID 32707033]; CERS3 (BioGRID) [PMID 33961781]; CFTR (IntAct/BioGRID) [PMID 26618866, 29924966, 36012204]; CGRRF1 (BioGRID) [PMID 32614325]; CLEC4D (BioGRID) [PMID 34709727]; CLEC4E (BioGRID) [PMID 34709727]; COPS5 (IntAct/BioGRID) [PMID 21145461]; CSE1L (DIP) [PMID 21209336]; CTU1 (DIP) [PMID 21209336].
CBR1 interacts with CUL1 (IntAct/BioGRID) [PMID 21145461]; CUL7 (BioGRID) [PMID 24711643]; DDA1 (IntAct/BioGRID) [PMID 20562859]; DDRGK1 (BioGRID) [PMID 32807901]; DDX6 (DIP) [PMID 21209336]; DENND3 (IntAct/BioGRID) [PMID 26496610]; EFTUD2 (BioGRID) [PMID 28515276]; EGFR (IntAct/BioGRID) [PMID 20029029, 31980649]; EIF1B (IntAct) [PMID 17353931]; EIF6 (IntAct) [PMID 17353931]; ELP1 (DIP) [PMID 21209336]; EPB41 (IntAct) [PMID 17353931]; ERBB2 (IntAct/BioGRID) [PMID 31980649]; ERCC8 (IntAct/HPRD) [PMID 16169070]; ESR1 (IntAct/BioGRID) [PMID 23576398, 26487511]; FAF2 (IntAct/BioGRID) [PMID 26496610]; FH (BioGRID) [PMID 26344197]; FNDC5 (BioGRID) [PMID 33961781]; FTSJ1 (IntAct) [PMID 17353931]; GABARAPL2 (IntAct) [PMID 17353931]; GAPDHS (BioGRID) [PMID 33961781]; GOT1 (BioGRID) [PMID 26344197]; GRB2 (IntAct/BioGRID) [PMID 12577067]; HAPSTR1 (BioGRID) [PMID 33660365]; HLA-B (IntAct) [PMID 17353931].
CBR1 interacts with HLA-C (IntAct) [PMID 17353931]; HSPA8 (BioGRID) [PMID 32687490]; HTR2B (IntAct/BioGRID) [PMID 28298427]; ICAM5 (IntAct/BioGRID) [PMID 26496610]; IFITM1 (BioGRID) [PMID 34709727]; IKBKE (IntAct) [PMID 17353931]; IMMP1L (IntAct/BioGRID) [PMID 31617661]; IMMP2L (IntAct/BioGRID) [PMID 31617661]; JUN (IntAct) [PMID 25609649]; LACC1 (IntAct) [PMID 27478939]; LACTB (IntAct/BioGRID) [PMID 31617661]; LRRK2 (IntAct) [PMID 31046837]; MAP2K2 (IntAct/BioGRID) [PMID 32707033]; MAP3K7 (IntAct/BioGRID) [PMID 32707033]; MAPK13 (IntAct) [PMID 19135240]; MAPT (IntAct) [PMID 32812023]; MARCHF2 (BioGRID) [PMID 32614325]; MARCHF3 (BioGRID) [PMID 32614325]; MARCHF4 (BioGRID) [PMID 32614325]; MBNL1 (BioGRID) [PMID 33961781]; MCC (IntAct/BioGRID) [PMID 17353931]; MOCS3 (DIP) [PMID 21209336]; MYC (BioGRID) [PMID 29467282]; MYH1 (IntAct/BioGRID) [PMID 26496610]; MYLK (IntAct/BioGRID) [PMID 32707033].
CBR1 interacts with NCBP2 (IntAct/BioGRID) [PMID 26496610]; NCF1 (BioGRID) [PMID 33961781]; NME2 (IntAct) [PMID 17353931]; NRSN1 (BioGRID) [PMID 33961781]; NSUN2 (DIP) [PMID 21209336]; NTRK1 (BioGRID) [PMID 25921289]; NUP160 (DIP) [PMID 21209336]; NXF1 (DIP/BioGRID) [PMID 21209336, 22658674]; OGT (BioGRID) [PMID 32994395]; OMA1 (IntAct/BioGRID) [PMID 31617661]; OTUB1 (IntAct/BioGRID) [PMID 26752685]; P2RX6 (BioGRID) [PMID 33961781]; PARL (IntAct/BioGRID) [PMID 31617661]; PAX6 (IntAct) [PMID 35914814]; PHF11 (BioGRID) [PMID 33961781]; PIH1D1 (BioGRID) [PMID 28515276]; PINK1 (BioGRID) [PMID 33961781]; PLEKHA4 (BioGRID) [PMID 31091453]; PLEKHM2 (IntAct/BioGRID) [PMID 26496610]; PPHLN1 (IntAct/BioGRID) [PMID 26496610]; PRKAB1 (IntAct/BioGRID) [PMID 17353931, 20562859]; PRKD2 (IntAct/BioGRID) [PMID 32707033]; PRKN (BioGRID) [PMID 35256949, 35509820, 35987950]; PSMA3 (BioGRID) [PMID 30009671]; PTPRF (BioGRID) [PMID 25458010].
CBR1 interacts with RAD21 (BioGRID) [PMID 22145905]; RANBP9 (IntAct) [PMID 35914814]; RANGAP1 (DIP) [PMID 21209336]; RBM12 (BioGRID) [PMID 26344197]; RHBDD1 (BioGRID) [PMID 33961781]; RIOK1 (BioGRID) [PMID 21081503]; RIPK4 (IntAct/BioGRID) [PMID 32707033]; RNF103 (BioGRID) [PMID 32614325]; RNF185 (BioGRID) [PMID 32614325]; RNF20 (DIP) [PMID 21209336]; RNFT1 (BioGRID) [PMID 32614325]; RPS24 (IntAct) [PMID 35914814]; SARAF (BioGRID) [PMID 33961781]; SDCBP (IntAct) [PMID 25416956]; SEC61B (IntAct/BioGRID) [PMID 26496610]; SERBP1 (DIP) [PMID 21209336]; SLC25A32 (BioGRID) [PMID 33961781]; SLC37A4 (BioGRID) [PMID 33961781]; SOX2 (BioGRID) [PMID 34732716]; SSBP2 (BioGRID) [PMID 33961781]; SSUH2 (BioGRID) [PMID 33961781]; STAT5B (IntAct) [PMID 35914814]; STAU1 (BioGRID) [PMID 36232890]; STX6 (BioGRID) [PMID 34079125]; TIPARP (BioGRID) [PMID 35439318].
CBR1 interacts with TMEM208 (IntAct/BioGRID) [PMID 26496610]; TNIK (IntAct) [PMID 17353931]; TOP3B (BioGRID) [PMID 34709727]; TRAF6 (IntAct) [PMID 17353931]; TRIM67 (BioGRID) [PMID 36215168]; TSC22D1 (IntAct) [PMID 34681573]; TXNL4A (IntAct/BioGRID) [PMID 26496610]; UBA5 (IntAct/BioGRID) [PMID 20562859]; UBC (BioGRID) [PMID 23314748]; UBE2M (BioGRID) [PMID 28581483]; UFL1 (BioGRID) [PMID 32807901]; UPK1A (BioGRID) [PMID 33961781]; URM1 (IntAct/DIP) [PMID 21209336]; USP15 (DIP) [PMID 21209336]; USP47 (DIP) [PMID 21209336]; USP7 (BioGRID) [PMID 36243803]; VCP (BioGRID) [PMID 35562734]; VDAC1 (IntAct) [PMID 17353931]; VHL (BioGRID) [PMID 22234250]; WAC (IntAct/BioGRID) [PMID 26496610]; WDR5 (BioGRID) [PMID 33022573]; WWP2 (BioGRID) [PMID 31048545]; XDH (BioGRID) [PMID 35831314]; YME1L1 (IntAct/BioGRID) [PMID 31617661]; ZBTB18 (IntAct/BioGRID) [PMID 36414381].
CBR1 interacts with ZC3H13 (IntAct/BioGRID) [PMID 26496610]; ZC3HC1 (BioGRID) [PMID 33961781]; ZDHHC19 (BioGRID) [PMID 33961781]; ZNF518A (IntAct/BioGRID) [PMID 26496610]; ZRANB1 (BioGRID) [PMID 35944360].